Sin3-type complex (GO:0070822)
Danio rerio, FishEnrichr library GO Cellular Component 2018

Set type: genes annotated to a Gene Ontology cellular component

Genes (12):
brms1, brms1la, brms1lb, ncor1, phf12a, phf12b, sap130a, sap130b, sin3aa, sin3ab, sin3b, suds3
